Organism: Homo sapiens
Source: DGIdb

Targets (7):
- PAX8 (paired box 8): DTC
- KDM4A (lysine demethylase 4A): DTC
- EYA2 (EYA transcriptional coactivator and phosphatase 2): DTC
- SMAD3 (SMAD family member 3): DTC
- GMNN (geminin DNA replication inhibitor): DTC
- BAZ2B (bromodomain adjacent to zinc finger domain 2B): DTC
- IDH1 (isocitrate dehydrogenase (NADP(+)) 1): DTC

Compound: DNDI1417099
